Set: Hypogammaglobulinemia
Species: Homo sapiens
Database: Harmonizome dataset DisGeNET Gene-Disease Associations
Link: https://www.disgenet.org/browser/0/1/0/C0086438
Set type: disease
Association: gene-disease associations curated from genetic association studies
Measurement: genetic association by data aggregation from genome-wide association and other genetic association studies

Genes (75):
ABO, XIAP, CR2, CD40, IL10, STAT3, IL12RB1, CD79B, ICOS, CXCR4, CTLA4, BTK, DNAJC17, SERPINA7, TP53, KMT2B, PAX9, RAG2, CD81, MS4A1, SFTPB, SKIC3, CD70, GAST, MOGS,
EPO, NFKB2, LRBA, SLAMF1, GRP, CD40LG, CD27, SH2D1A, PIK3R1, KMT2D, TNFSF13, AGPS, FCER2, CHUK, PNP, CD19, POMC, SLC17A5, UCHL1, OAS1, JAK3, RBMS1, BLNK, TNFRSF11A, LRRC8A,
IGH, CD55, LOC102723407, IGLL1, NFKB1, FCGR2A, APCS, TCF3, ITK, HLA-A, CD79A, NKX2-1, CXCL12, LOC102724971, ATM, FOXP3, TNFRSF13B, PIK3CD, NBAS, C5, KRT20, BACH2, CDCA7, PHEX, ICOSLG
